# cerebral degeneration

Organism: Homo sapiens
Source: DISEASES (Jensen lab), knowledge channel; confidence from 1 to 5

A brain disease that is characterized by loss of structure or function of neurons, including death of neurons and loss of brain tissue.

Genes annotated directly: confidence 4, UniProtKB-KW (35):
EPRS1 DEGS1 CLDN11 TMEM163 HSPD1 ARSB RNF220 POLR3K SLC35B2 CNP PYCR2 MAL TMEM106B AIMP2 UFM1 ATP11A NKX6-2 ACBD5 POLR1C PSAP ACER3 PLEKHG2 AIMP1 SUMF1 HYCC1
HIKESHI ARSA GALC RARS1 TUBB4A TMEM63A POLR1A VPS11 FA2H FBP2

Genes annotated directly: confidence 5, MedlinePlus (6):
ABCD1 CSF1R HEPACAM MLC1 NOTCH3 RNASET2

Genes annotated directly: confidence 5, MedlinePlus | confidence 4, UniProtKB-KW (12):
ASPA, EIF2B1, EIF2B2, EIF2B3, EIF2B4, EIF2B5, GFAP, GJC2, LMNB1, PLP1, POLR3A, POLR3B

Further genes annotated to more specific terms (11):
- ACOX1 (acyl-CoA oxidase 1)
- C19orf12 (chromosome 19 open reading frame 12)
- FOLR1 (folate receptor alpha)
- FOXC1 (forkhead box C1)
- FTL (ferritin light chain)
- PANK2 (pantothenate kinase 2)
- PLA2G6 (phospholipase A2 group VI)
- POLG (DNA polymerase gamma, catalytic subunit)
- WDR45 (WD repeat domain 45)
- ZIC1 (Zic family zinc finger 1)
- ZIC4 (Zic family zinc finger 4)

Identifier: DOID:1443
Synonyms: brain degeneration
Parent terms: is a brain disease
Child terms with annotated genes: Alpers-Huttenlocher syndrome (1); leukodystrophy (54); hydrocephalus (3); neuroaxonal dystrophy (6)
